# Ribonuclease MRP Complex (GO:0000172)

Organism: Homo sapiens
Source: Enrichr library GO Cellular Component 2026
Set type: genes annotated to a Gene Ontology cellular component
Resource: http://www.geneontology.org/

Genes (10):
- POP1 (POP1 ribonuclease P/MRP subunit)
- POP4 (POP4 ribonuclease P/MRP subunit)
- POP5 (POP5 ribonuclease P/MRP subunit)
- POP7 (POP7 ribonuclease P/MRP subunit)
- RMP24 (ribonuclease MRP subunit p24)
- RMP64 (ribonuclease MRP subunit p64)
- RPP25 (ribonuclease P/MRP subunit p25)
- RPP25L (ribonuclease P/MRP subunit p25 like)
- RPP30 (ribonuclease P/MRP subunit p30)
- RPP40 (ribonuclease P/MRP subunit p40)
